# PMC3058926 F5a

Organism: Homo sapiens
Source: Enrichr library PFOCR Pathways 2023
Set type: genes read from a pathway figure of a published paper
Resource: https://pfocr.wikipathways.org/

Genes (29):
- CETN3 (centrin 3)
- CITED2 (Cbp/p300 interacting transactivator with ED-rich tail 2)
- CLDN1 (claudin 1)
- COPB1 (coat protein complex I subunit beta 1)
- CTNNB1 (catenin beta 1)
- CYP4F13
- CYP4F3 (cytochrome P450 family 4 subfamily F member 3)
- DUSP3 (dual specificity phosphatase 3)
- GPX2 (glutathione peroxidase 2)
- HNF4A (hepatocyte nuclear factor 4 alpha)
- IFNGR1 (interferon gamma receptor 1)
- ITPRID2 (ITPR interacting domain containing 2)
- LPIN1 (lipin 1)
- NBEA (neurobeachin)
- OSMR (oncostatin M receptor)
- PINK1 (PTEN induced kinase 1)
- POGLUT2 (protein O-glucosyltransferase 2)
- RAP1GAP (RAP1 GTPase activating protein)
- S100A9 (S100 calcium binding protein A9)
- SAA1 (serum amyloid A1)
- SAA2 (serum amyloid A2)
- SCD (stearoyl-CoA desaturase)
- SERPINA3 (serpin family A member 3)
- SERPINA3C
- SERPINA3K
- SERPINA3M
- SERPINA3N
- TXNIP (thioredoxin interacting protein)
- XRCC4 (X-ray repair cross complementing 4)

Study: PMC3058926
